Transcription factor: CREM (cAMP responsive element modulator)
Species: Homo sapiens
Database: ChEA3 tissue library, breast
Content: genes co-expressed with the factor in samples of this tissue

Co-expressed genes (300):
P2RY10, CD69, IFNG, IL2, SEPTIN7, KLRB1, PIAS1, RYBP, GPR174, N4BP2, RP11-107K17.2, EVI2A, IL21, PGGT1BP1, RP11-539D10.1, EIF1B, AP000295.9, RP11-686D22.2, SRGN, RPS3AP29, LYPLA1P1, CD200R1, TRBV5-6, TRBV21-1, OR2W1,
RP11-654E17.2, PPP2R3C, AC013267.1, OR1A2, PHB1P13, LRRFIP1, YY1, SIRPB3P, AL022237.3, SWT1, TBPL1, RP11-737O24.3, HMGB3P18, YPEL5, TZMP1, CIMIP6, CARD16, FYB1, TRAV8-1, SCLT1, FTH1P20, FGFR1OP2, CD28, GPR171, AC069063.2,
CD40LG, CGRRF1, USP8P1, RAP1B, AC140725.8, CD96, AL356053.1, AC016772.4, SH2D1A, PMAIP1, GALM, MCM8, MAX, CCDC18, SVIP, CDC42SE2, RCHY1, RP11-446E9.1, STK4, STK17B, ARG2, TNFAIP8, C1orf52, PYHIN1, TASL,
PIK3CG, TPT1P4, MAPRE2, TBC1D15, MTRF1L, RGS10, SAMSN1, SLC2A3, U47924.6, ISCA1, CEP44, DIMT1, TRBV12-5, TRAPPC13, SLA2, SLF1, CCDC28A, TIGIT, RP11-75L1.2, CD83, PGM2L1, SYF2, SELENOK, LSMEM1, AKAP7,
TTC33, GPR18, ZNF438, N4BP2L1, ZCCHC17, RP11-294C11.5, TEX12, RP11-477E3.2, RP11-206L10.8, NARF, PRKCQ, ING3, ZFAND2A, AC245100.1, UBE2B, AIM2, ABI1, PIP4K2A, PIP4P2, ARHGAP18, RP11-643G16.4, STAT4, SLC9A9, IRAG2, NT5C3A,
GPR65, NDUFA6, IFRD1, KIF2A, MAGOHB, SKAP2, TRAV26-1, RAB33A, NDUFAF3, LIMS1, RP11-119H12.4, GPR183, BTG1, PCGF5, CD226, WIPF1, RGCC, CNST, GFI1B, APBB1IP, ZNF267, CHIC2, KATNA1, MMD, CASP5,
ISCA1P1, ASS1P1, CCDC7, TXNL4B, RP11-402J7.2, EFCAB13, CEP162, PATL2, SS18L2, BTLA, NEXN, MARK2P6, HACD4, DOK2, CCDC175, CCT6A2P, BIN2, MED4, TBXAS1, SVBP, SEPTIN6, SCFD2, PRKCB, TNFSF13B, RAB8B,
PCF11, DAPP1, PAIP2, ACOT13, ICOS, GCSAML, QTMAN, TNFSF4, TRIM58, CAAP1, WHAMMP2, TRPC2, VCF2, TLK1, ANKRD55, BCL11B, RBX1, BLOC1S5, RRM2P3, ZNF271P, AC093616.4, ZBED11, TMEM140, PTCRA, AL078584.1,
ARL6IP5, BEND2, GCOM1, MFSD2B, ZMYND12, BTF3L4P3, MPP1, GPSM3, BANK1, NEO1, TMEM50A, MPIG6B, CDC14B, RP3-370M22.8, ICAM2, NDUFAF4, PXT1, TM6SF1, TTC4P1, CRBN, SNAP23, RP11-142C4.5, DASS-23B5.1, STMP1, IPCEF1,
GNG11, LIPC, CHRNA6, GRAP2, GGTA1P, CD244, EFHC2, RP11-1180F24.1, RP11-578F21.9, AKIRIN2, NPAT, MTRNR2L7, STARD3NL, DNM3, CLEC1B, CFAP161, ALOX12, CXCR2P1, RP11-757O6.4, AC093642.5, ZFAND6, PRTFDC1, LY6G6F, MCTP1, CPNE5,
ACRBP, CAMTA1, EMC3, GP6, DUSP2, B2M, TREML1, MTCO1P22, ENKUR, IL7R, TSPAN2, PPATP1, GPBP1, HEMGN, TAL1, CMTM5, NAT8B, PPBPP2, NRGN, NMI, ZFAND1, PSMA6P2, MORC1, GTF2A2, IL7,
SSX2IP, FAM107B, PF4, PTP4A2P2, TRBV6-5, HABP4, ARMC3, NIPSNAP3B, P2RY12, PLEKHA8P1, HHEX, PNRC1, MIER1, P2RX1, TTC32, ARMCX7P, MBNL1, VIL1, ACTR10, RP11-798K23.5, FTH1P11, RPL21P134, PCYT1B, RAP2B, GMPR
